Surgically-Created Resection Cavity
Homo sapiens, Harmonizome dataset DisGeNET Gene-Disease Associations

Link: https://www.disgenet.org/browser/0/1/0/C1515091
Set type: disease
Association: gene-disease associations curated from genetic association studies
Measurement: genetic association by data aggregation from genome-wide association and other genetic association studies

Genes (13):
SMS, MLH1, RECQL4, RASSF6, AZIN2, GADL1, CEACAM5, GNA12, GRN, MECP2, ENOSF1, LAMC2, CSF2
